# negative regulation of apoptotic DNA fragmentation (GO:1902511)

Organism: Homo sapiens
Source: miEAA, GO Annotations mature

microRNAs (1):
- hsa-miR-146a-5p
